idiopathic pulmonary fibrosis
Homo sapiens, GenCC gene-disease validity submissions

Identifier: MONDO:0800504

Shown not to apply (1):
- ELMOD2 (ELMO domain containing 2): no known disease relationship (unknown, ClinGen)
